microRNA set: ARHGEF18
Species: Homo sapiens
Database: miEAA, NPInter mature

microRNAs (1):
- hsa-miR-221-3p
